Set: AP1 (mouse)
Species: Mus musculus
Database: Enrichr library TRANSFAC and JASPAR PWMs
Set type: genes with a predicted binding motif of a transcription factor near the promoter
Resource: http://jaspar.genereg.net/html/DOWNLOAD/

Genes (182):
Xpr1, Phf11c, Htra3, Spsb1, Tex36, Or10ak16, Zranb1, Nsg1, Ephx1, Nudt14, Cacna1b, Lrrc7, Col4a2, Elavl1, Sh3pxd2b, Akr1c21, Or4a80, Tbc1d24, Necap2, St6galnac4, Plaat5, Usp29, Arrb2, Sqle, Dnai2,
Timd2, Slc2a8, Or51a25, Ccbe1, Gm5089, Mrpl33, Or8u10, Oca2, Gga2, Zfp36, 2510002D24Rik, Amigo3, Gsg1l, Defb5, Mir711, Or4f58, Cdh22, Zfp414, Sstr3, Fbxl5, Flrt1, Haus5, Stam, Malat1, Calm3,
Nnmt, Sh3gl1, Serac1, Arid4b, Garre1, Heph, Supt16, Tm4sf19, Chrnb2, Dhtkd1, Or5p66, C130036L24Rik, AI597468, Dthd1, Adcy8, Hopx, Zfas1, Lce1d, Snap29, Sfxn1, Iqsec2, Ranbp3, Ccl28, Slc33a2, Lgalsl,
Gm4541, Mir1983, Vmn1r237, Gm1123, Or5w17, Gm6762, Fbxo16, Phactr3, Dtnbp1, H2-Ob, Mrpl47, Plxnd1, Pram1, Or8b49, Cnpy1, Atp6v0a2, Snord116l1, Arhgap28, Myg1, Etl4, Tbc1d12, Ndufb11b, Or4b1c, Rufy1, Acvr1,
Sertad4, Hdac7, Arsg, Optc, Vamp7, DUXBL, Ceacam20, Rap2a, Trim68, Snord116, Snord116l2, Tcn2, Faim2, Mir542, Septin9, Anxa7, Plin2, Duxbl1, Cyp2j7, Nelfcd, Pex5l, Mir194-1, Nek5, Wasf3, Gpn2,
Agfg2, St8sia1, G6pdx, Spta1, Hectd2os, Pcx, Hoxa1, Glycam1, Smok3a, Aqp11, Cntrob, Ubash3a, Kctd14, Ncdn, Loxl1, Prss35, Edar, 4930526I15Rik, Eif2b1, Vmn1r208, Gsto2, Psma4, Galnt12, Ubac1, Tnfsf9,
Ncbp3, Igll1, Mrgprg, Gabrp, Mir684-1, Mucl2, Zfp607b, Ap3b2, Pianp, Sypl1, Liph, Mybph, Lrrc51, Lrrc26, Zfp329, Cd7, Tmem9b, Rpl27, Rn4.5s, Tsc22d3, Drd4, Rbpj, Usp12, Vcf2, Utrn,
AI314976, M1ap, Pde4dip, Swi5, Minar2, Exoc5, Pop1
